iModulon: LnrK iModulon
Species: Bacillus subtilis 168
Database: iModulonDB, dataset modulome
Regulator: LnrK
Category: Cellular Processes
Overlap with the known regulon: precision 100%, recall 100%
Method: independent component analysis of an RNA expression compendium
Expression variance explained: 0.13%

Member genes:
- lnrL (BSU_08310): [SW|ABC transporter] (ATP-binding protein) [Defense mechanisms]
- lnrM (BSU_08320): [SW|ABC transporter] (membrane protein) [Defense mechanisms]
- lnrN (BSU_08330): [SW|ABC transporter] (membrane protein) [Defense mechanisms]
